carboxypeptidase activity (GO:0004180)
Drosophila melanogaster, FlyEnrichr library GO Molecular Function 2018

Set type: genes annotated to a Gene Ontology molecular function

Genes (24):
CG4017 CG8945 CG8539 CG2915 CG7025 CG8564 CG31821 CG12374 CG14820 CG8563 svr CG3097 CG3108 CG17633 Ance-5 CG32379 CG4678 CG8560 CG8562 CG42264 CG4408 CG4572 CG18585 CG18417
